Purkinje fiber cells
Homo sapiens, PanglaoDB

Organ: Heart
Germ layer: Mesoderm

Other markers (5):
- KCNK3 (potassium two pore domain channel subfamily K member 3)
- GJC1 (gap junction protein gamma 1)
- B3GAT1 (beta-1,3-glucuronyltransferase 1)
- GJA5 (gap junction protein alpha 5)
- NEFM (neurofilament medium chain)
